Gap junction beta-3 protein (Cx31)
Therapeutic Target Database, literature-reported target

Gene: GJB3
Synonyms: Connexin-31; CX31
Class: Gap junction-forming connexin
Function: One gap junction consists of a cluster of closely packed pairs of transmembrane channels, the connexons, through which materials of low MW diffuse from one cell to a neighboring cell.

Drugs by highest clinical status
Investigative: octanol (inhibitor)
